positive regulation of exit from mitosis
Caenorhabditis elegans, Gene Ontology annotations

Any process that activates or increases the rate of progression from anaphase/telophase (high mitotic CDK activity) to G1 (low mitotic CDK activity).

Identifier: GO:0031536
Synonyms: up regulation of exit from mitosis; up-regulation of exit from mitosis; upregulation of exit from mitosis
Parent terms: is a regulation of exit from mitosis; is a positive regulation of mitotic cell cycle phase transition
Regulates: positively regulates exit from mitosis
Aspect: biological process
Evidence codes: IMP mutant phenotype

Genes annotated directly (2):
- egl-44 (TEA domain-containing protein;Transcription enhancer factor-like protein egl-44): involved in, IMP (happens during asymmetric neuroblast division) PMID:23946438
- egl-46 (Transcription factor egl-46): involved in, IMP (happens during asymmetric neuroblast division) PMID:23946438
